cytosolic ribosome
Caenorhabditis elegans, Gene Ontology annotations

A ribosome located in the cytosol.

Identifier: GO:0022626
Parent terms: is a ribosome; part of cytosol
Child terms with annotated genes: cytosolic large ribosomal subunit (48); cytosolic small ribosomal subunit (30)
Aspect: cellular component
Evidence codes: IBA biological aspect of ancestor; IDA direct assay; IEA electronic annotation; ISS sequence or structural similarity

Genes annotated directly (3):
- gcn-1 (TOG domain-containing protein): located in, ISS PMID:25101958
- abcf-3 (ABC transporter domain-containing protein): located in, ISS PMID:25101958
- adr-1 (A-to-I RNA editing regulator adr-1): located in, IDA PMID:18719245

Genes annotated directly: located in, IEA (6):
- rps-14 (Small ribosomal subunit protein uS11)
- rps-17 (Small ribosomal subunit protein eS17)
- rplp-2.2 (Large ribosomal subunit protein P2)
- rplp-1 (Large ribosomal subunit protein P1)
- rplp-2.1 (Large ribosomal subunit protein P2)
- rps-3 (Small ribosomal subunit protein uS3)

Genes annotated directly: is active in, IBA (11):
C16C8.14, C16C8.16, C16C8.20, C16C8.4, F14D2.11, F52C6.2, F52C6.3, pelo-1, rps-27A, ubq-1, ubq-2

Further genes annotated to more specific terms (72):
- rpl-18A (Large ribosomal subunit protein eL20)
- rps-20 (Small ribosomal subunit protein uS10)
- rps-16 (Small ribosomal subunit protein uS9)
- rps-13 (Small ribosomal subunit protein uS15)
- rpl-17 (Large ribosomal subunit protein uL22)
- rpl-28 (Large ribosomal subunit protein eL28)
- rpl-13A (Large ribosomal subunit protein uL13)
- rpl-29 (60S ribosomal protein L29)
- rpl-11.2 (Large ribosomal subunit protein uL5B)
- T07A9.14 (Small ribosomal subunit protein eS24)
- rps-2 (Small ribosomal subunit protein uS5)
- rps-19 (Small ribosomal subunit protein eS19)
- rps-15A (Ribosomal Protein, Small subunit)
- rps-25 (Small ribosomal subunit protein eS25)
- rpl-4 (Large ribosomal subunit protein uL4)
- rpl-35A (Large ribosomal subunit protein eL33)
- rps-15 (Small ribosomal subunit protein uS19)
- rpl-5 (Large ribosomal subunit protein uL18)
- rpl-8 (Large ribosomal subunit protein uL2)
- rps-29 (Small ribosomal subunit protein uS14)
- rpl-14 (Large ribosomal subunit protein eL14)
- rpl-15 (Large ribosomal subunit protein eL15)
- rpl-23A.2 (Large ribosomal subunit protein uL23B)
- rplp-0 (Large ribosomal subunit protein uL10)
- rpl-12 (Large ribosomal subunit protein uL11)
- rpl-21 (Large ribosomal subunit protein eL21)
- rpl-39 (Large ribosomal subunit protein eL39)
- rpl-3 (Large ribosomal subunit protein uL3)
- rps-11 (Small ribosomal subunit protein uS17)
- rpl-6 (Large ribosomal subunit protein eL6)
- rpl-13 (Large ribosomal subunit protein eL13)
- rpl-36A (Large ribosomal subunit protein eL42)
- rpsa-1 (Small ribosomal subunit protein uS2)
- rpl-23 (Large ribosomal subunit protein uL14)
- rpl-11.1 (Large ribosomal subunit protein uL5A)
- rps-7 (Small ribosomal subunit protein eS7)
- rpl-27A (Large ribosomal subunit protein uL15)
- rpl-19 (Large ribosomal subunit protein eL19)
- rpl-18 (Large ribosomal subunit protein eL18)
- rpl-32 (60S ribosomal protein L32)
- rpl-37A (Large ribosomal subunit protein eL43)
- rps-12 (Small ribosomal subunit protein eS12)
- rpl-7A (Large ribosomal subunit protein eL8)
- rpl-27 (Large ribosomal subunit protein eL27)
- rps-26 (Small ribosomal subunit protein eS26)
- rpl-37.1 (Ribosomal protein L37)
- rpl-34 (Large ribosomal subunit protein eL34)
- rpl-24 (Large ribosomal subunit protein eL24)
- rpl-35 (Large ribosomal subunit protein uL29)
- rpl-7 (Large ribosomal subunit protein uL30)
- rps-8 (Small ribosomal subunit protein eS8)
- rpl-30 (Large ribosomal subunit protein eL30)
- rps-9 (Small ribosomal subunit protein uS4)
- rpl-10L (Large ribosomal subunit protein uL16)
- rpl-31 (Large ribosomal subunit protein eL31)
- rpl-26 (Large ribosomal subunit protein uL24)
- rpl-10a (Large ribosomal subunit protein uL1)
- rps-10 (Plectin/eS10 N-terminal domain-containing protein)
- rpl-37.2 (Large ribosomal subunit protein eL37)
- rps-28 (Small ribosomal subunit protein eS28)
- rpl-9 (Large ribosomal subunit protein uL6)
- rps-21 (Small ribosomal subunit protein eS21)
- rpl-38 (Large ribosomal subunit protein eL38)
- rps-23 (Small ribosomal subunit protein uS12)
- rps-27 (Small ribosomal subunit protein eS27)
- fau-1 (Ubiquitin-like domain-containing protein)
- rpl-23A.1 (Large ribosomal subunit protein uL23A)
- rps-24 (Small ribosomal subunit protein eS24)
- rps-4 (Small ribosomal subunit protein eS4)
- rps-3A (Small ribosomal subunit protein eS1)
- rpl-36 (Large ribosomal subunit protein eL36)
- rps-5 (Small ribosomal subunit protein uS7)
